scleroderma
Xenopus tropicalis, Alliance of Genome Resources disease annotations

A rheumatic disease that involves the abnormal growth of connective tissue, which supports the skin and internal organs.

Identifier: DOID:419
Synonyms: dermatosclerosis
Parent terms: is a rheumatic disease; is a collagen disease
Child terms with annotated genes: systemic scleroderma (102); localized scleroderma (6)
Evidence codes: IEA electronic annotation

Associated genes (30):
- azgp1 (provisional) (alpha-2-glycoprotein 1, zinc-binding (provisional)): implicated via orthology, IEA based on HLA-A (Hsa)
- LOC100490728 (major histocompatibility complex class I-related gene protein-like): implicated via orthology, IEA based on HLA-A (Hsa)
- LOC101734387 (major histocompatibility complex class I-related gene protein-like): implicated via orthology, IEA based on HLA-A (Hsa)
- mhc1-uaa (major histocompatibility complex, class I, UA alpha chain): implicated via orthology, IEA based on HLA-A (Hsa)
- mhc1-uba1.2 (major histocompatibility complex, class 1, UB alpha chain, subfamily 1, member 2): implicated via orthology, IEA based on HLA-A (Hsa)
- mhc1-uba12 (major histocompatibility complex, class 1, UB alpha chain, subfamily 12): implicated via orthology, IEA based on HLA-A (Hsa)
- mhc1-uba13 (major histocompatibility complex, class 1, UB alpha chain, subfamily 13, member 1): implicated via orthology, IEA based on HLA-A (Hsa)
- mhc1-uba13.2 (major histocompatibility complex, class 1, UB alpha chain, subfamily 13, member 2): implicated via orthology, IEA based on HLA-A (Hsa)
- mhc1-uba13.3 (major histocompatibility complex, class 1, UB alpha chain, subfamily 13, member 3): implicated via orthology, IEA based on HLA-A (Hsa)
- mhc1-uba13.4 (major histocompatibility complex, class 1, UB alpha chain, subfamily 13, member 4): implicated via orthology, IEA based on HLA-A (Hsa)
- mhc1-uba13.5 (major histocompatibility complex, class 1, UB alpha chain, subfamily 13, member 5): implicated via orthology, IEA based on HLA-A (Hsa)
- mhc1-uba14 (major histocompatibility complex, class 1, UB alpha chain, subfamily 14): implicated via orthology, IEA based on HLA-A (Hsa)
- mhc1-uba15 (major histocompatibility complex, class 1, UB alpha chain, subfamily 15): implicated via orthology, IEA based on HLA-A (Hsa)
- mhc1-uba16 (major histocompatibility complex, class 1, UB alpha chain, subfamily 16, member 1): implicated via orthology, IEA based on HLA-A (Hsa)
- mhc1-uba16.2 (major histocompatibility complex, class 1, UB alpha chain, subfamily 16 member 2): implicated via orthology, IEA based on HLA-A (Hsa)
- mhc1-uba16.3 (major histocompatibility complex, class 1, UB alpha chain, subfamily 16, member 3): implicated via orthology, IEA based on HLA-A (Hsa)
- mhc1-uba16.4 (major histocompatibility complex, class 1, UB alpha chain, subfamily 16, member 4): implicated via orthology, IEA based on HLA-A (Hsa)
- mhc1-uba2 (major histocompatibility complex, class 1, UB alpha chain, subfamily 2, member 1): implicated via orthology, IEA based on HLA-A (Hsa)
- mhc1-uba2.2 (major histocompatibility complex, class 1, UB alpha chain, subfamily 2, member 2): implicated via orthology, IEA based on HLA-A (Hsa)
- mhc1-uba4 (major histocompatibility complex, class 1, UB alpha chain, subfamily 4): implicated via orthology, IEA based on HLA-A (Hsa)
- mhc1-uba5 (major histocompatibility complex, class 1, UB alpha chain, subfamily 5): implicated via orthology, IEA based on HLA-A (Hsa)
- mhc1-uba6 (major histocompatibility complex, class 1, UB alpha chain, subfamily 6, member 1): implicated via orthology, IEA based on HLA-A (Hsa)
- mhc1-uba7.2 (major histocompatibility complex, class 1, UB alpha chain, subfamily 7, member 2): implicated via orthology, IEA based on HLA-A (Hsa)
- mhc1-uba7.3 (major histocompatibility complex, class 1, UB alpha chain, subfamily 7, member 3): implicated via orthology, IEA based on HLA-A (Hsa)
- mhc1-uba7.4 (major histocompatibility complex, class 1, UB alpha chain, subfamily 7, member 4): implicated via orthology, IEA based on HLA-A (Hsa)
- mhc1-uba7.5 (major histocompatibility complex, class 1, UB alpha chain, subfamily 7, member 5): implicated via orthology, IEA based on HLA-A (Hsa)
- mhc1-uba7.6 (major histocompatibility complex, class 1, UB alpha chain, subfamily 7, member 6): implicated via orthology, IEA based on HLA-A (Hsa)
- mhc1-uca (major histocompatibility complex, class 1, UC alpha chain): implicated via orthology, IEA based on HLA-A (Hsa)
- mhc1-uda (major histocompatibility complex, class 1, UD alpha chain): implicated via orthology, IEA based on HLA-A (Hsa)
- mr1l (major histocompatibility complex, class I-related like): implicated via orthology, IEA based on HLA-A (Hsa)

Further genes annotated to more specific terms (103):
- ace (angiotensin I converting enzyme)
- adamts13 (ADAM metallopeptidase with thrombospondin type 1 motif 13)
- adipoq (adiponectin, C1Q and collagen domain containing)
- agt (angiotensinogen)
- anxa5 (annexin A5)
- arpc2 (actin related protein 2/3 complex subunit 2)
- bank1 (B cell scaffold protein with ankyrin repeats 1)
- bdnf (brain-derived neurotrophic factor)
- c3 (complement C3)
- cav1 (caveolin 1)
- ccl20 (C-C motif chemokine ligand 20)
- ccl20.2 (C-C motif chemokine 20 gene 2)
- ccl20a (C-C motif chemokine 20)
- ccl4 (C-C motif chemokine ligand 4)
- ccr6 (chemokine (C-C motif) receptor 6)
- cd86 (T-lymphocyte activation antigen CD86)
- cenpc (centromere protein C)
- cfb (complement factor B)
- clu (clusterin)
- col1a1 (collagen, type I, alpha 1)
- col3a1 (collagen, type III, alpha 1 (Ehlers-Danlos syndrome type IV, autosomal dominant))
- cp (ceruloplasmin (ferroxidase))
- ctss (cathepsin S)
- cxcl10 (C-X-C motif chemokine ligand 10)
- cxcl16 (C-X-C motif chemokine ligand 16)
- cxcl9 (C-X-C motif chemokine ligand 9)
- cxcr3.2 (C-X-C motif chemokine receptor 3 gene 2)
- edn1 (endothelin 1)
- eln1 (tropoelastin 1)
- esr1 (estrogen receptor 1)
- esr2 (estrogen receptor 2)
- f11r (F11 receptor)
- f2 (coagulation factor II, thrombin)
- fbn1 (fibrillin 1)
- fcgr1 (Fc receptor, IgG, high affinity I)
- fcrla (high affinity immunoglobulin gamma Fc receptor I)
- fcrlb (Fc receptor like B)
- fli1 (Fli-1 proto-oncogene, ETS transcription factor)
- flt4 (fms related tyrosine kinase 4)
- fosl2 (FOS-like antigen 2)
- gpx3 (glutathione peroxidase 3)
- gstm1 (glutathione S-transferase mu 1)
- hgf (hepatocyte growth factor)
- hmgb1 (high mobility group box 1)
- hnrnpl (heterogeneous nuclear ribonucleoprotein L)
- ifng (interferon gamma)
- il10 (interleukin 10)
- il13ra1 (interleukin 13 receptor subunit alpha 1)
- il1b (interleukin 1 beta)
- il1r1 (interleukin 1 receptor type 1 gene 1)
- il27ra (interleukin 27 receptor subunit alpha)
- il6 (interleukin 6)
- irak1 (interleukin 1 receptor associated kinase 1)
- jak2 (Janus kinase 2 (a protein tyrosine kinase))
- jam3 (junctional adhesion molecule 3)
- kdr (kinase insert domain receptor)
- LOC100485927 (toll-like receptor 2 type-2)
- LOC100489735 (matrix metalloproteinase-18)
- LOC100491214 (matrix metalloproteinase-18)
- LOC100491968 (complement C3)
- LOC100492134 (complement C3)
- LOC100492966 (A.superbus venom factor 1)
- LOC100494132 (Fc receptor-like protein 6)
- LOC100494460 (Fc receptor-like protein 2)
- LOC100494743 (intercellular adhesion molecule 5)
- LOC100494903 (intercellular adhesion molecule 5)
- LOC100497762 (complement C3)
- LOC100497914 (complement C3)
- LOC101734099 (complement C3)
- LOC105946710 (C-C motif chemokine 4 homolog)
- LOC105946938 (interleukin-1 beta-like)
- LOC108646250 (complement C3)
- LOC116406716 (transporter 2, ATP binding cassette subfamily B member)
- LOC116406858 (high affinity immunoglobulin gamma Fc receptor I-like)
- LOC116406860 (Fc receptor-like protein 3)
- lta (lymphotoxin alpha)
- mhc2-daa (major histocompatibility complex, class II, DA alpha)
- mmp1 (matrix metallopeptidase 1)
- mmp9.2 (matrix metallopeptidase 9 gene 2)
- muc1 (mucin 1, cell surface associated)
- ngf (nerve growth factor)
- notch4 (notch 4)
- pecam1 (platelet and endothelial cell adhesion molecule 1)
- ptgs2 (prostaglandin-endoperoxide synthase 2)
- ptpn22 (protein tyrosine phosphatase non-receptor type 22)
- rbp4 (retinol binding protein 4)
- selenop1 (selenoprotein P1)
- serpine1 (serpin peptidase inhibitor, clade E (nexin, plasminogen activator inhibitor type 1), member 1)
- serpinf2 (serpin peptidase inhibitor, clade F (alpha-2 antiplasmin, pigment epithelium derived factor), member 2)
- slc11a1 (solute carrier family 11 member 1)
- stat4 (signal transducer and activator of transcription 4)
- tap1 (transporter 1, ATP-binding cassette, sub-family B (MDR/TAP))
- tap2 (transporter 2, ATP-binding cassette, sub-family B (MDR/TAP))
- tgfb1 (transforming growth factor beta 1)
- tgfbr1 (transforming growth factor beta receptor I)
- tlr2 (toll like receptor 2)
- top2a (DNA topoisomerase II alpha)
- vegfa (vascular endothelial growth factor A)
- vegfb (vascular endothelial growth factor B)
- vwf (von Willebrand factor)
- wrn (Werner syndrome, RecQ helicase-like)
- XB22062350 (provisional ortholog of N-acetyltransferase 2)
- XB5960289 (provisional ortholog of Fc receptor like 4)
